Organism: Homo sapiens
Source: DisGeNET, all sources
Class: Disease or Syndrome

Score below 0.1, mostly text-mined (147):
IL10, ACE, TGFB1, IL1B, IL1RN, AGER, IGF1, IL1A, PI3, VEGFA, NAMPT, ACE2, ANGPT2, ELANE, ELAVL1, HMOX1, CXCL8, IL17A, IL18, MIF, MPO, NFE2L2, NFKB1, SERPINA1, CXCL5,
STAT3, THBD, TLR4, SCGB1A1, VWF, PLA2G7, MIR155, PLF, SFTPA2, AGT, AGTR1, ANGPT1, APCS, FAS, FASLG, AQP5, TSPO, SERPING1, VPS51, CD40, CD40LG, CDKN3, CFTR, CHRM3, CIRBP,
COL4A5, CRYGD, CTSG, DAPK1, DCN, DEFB1, NQO1, S1PR3, EGF, EPAS1, ETS2, F5, FGF7, GABPA, CBLIF, NR3C1, HABP2, HADHA, HIF1A, HMGB1, HP, HRG, HSPA4, ICAM1, IGFBP3,
IL2, IL6, CXCL10, LTA, SH2D1A, MBL2, MAP3K1, MT3, MUC1, MYLK, NOS3, OPRM1, P2RX7, SERPINE1, PIK3CA, PIK3CB, PIK3CD, PIK3CG, PLA2G2A, PLAUR, PLCL1, POMC, PPARA, PTGS2, MOK,
RELA, REN, RENBP, SELPLG, SFTPB, SFTPC, SFTPD, SLC12A2, ST2, SYT1, TLR3, TM7SF2, TNF, TPI1, TXN, CXCR4, ARHGEF5, FGF23, PLA2G10, TIMELESS, MAPKAPK2, KL, ADIPOQ, ATG5, NDRG1,
POLDIP2, HAVCR1, NOX1, ANLN, CARMIL1, NSMCE3, IL36G, GORASP1, WNK1, GSDMD, SLC2A10, IL33, NLRP3, TREML1, MIR122, MIR223, MIR494, SFTPA1, MIR615, AD14, THRIL, RN7SL263P

Disease: Acute respiratory distress
UMLS: C0748355
